# YieP iModulon

Organism: Escherichia coli K-12 MG1655
Source: iModulonDB, dataset precise1k
Method: independent component analysis of an RNA expression compendium
Expression variance explained: 0.11%

Member genes:
- ykgE (b0306): putative lactate utilization oxidoreductase YkgE [Energy production and conversion]
- ykgF (b0307): putative amino acid dehydrogenase with NAD(P)-binding domain and ferridoxin-like domain [Energy production and conversion]
- ykgG (b0308): DUF162 domain-containing lactate utilization protein YkgG [Function unknown]
- dauA (b1206): aerobic C4-dicarboxylate transporter DauA [Inorganic ion transport and metabolism]
- cfa (b1661): cyclopropane fatty acyl phospholipid synthase [Cell wall/membrane/envelope biogenesis]
- yohJ (b2141): PF03788 family membrane protein YohJ [Function unknown]
- yohK (b2142): PF04712 family membrane protein YohK [Cell wall/membrane/envelope biogenesis]
- cdd (b2143): cytidine/deoxycytidine deaminase [Nucleotide transport and metabolism]
- yieP (b3755): putative transcriptional regulator YieP [Transcription]
- adiY (b4116): DNA-binding transcriptional activator AdiY [Transcription]

Regulator: YieP
Function: Cellular membrane synthesis and stress response, 3-hydroxypropanoate tolerance
Category: Uncharacterized
Overlap with the known regulon: precision 60%, recall 100%
